# Nup98 (nucleoporin 98)

Organism: Mus musculus
Source: TFLink, small- and large-scale evidence

Targets (2721):
Glce, Pet100, Dtymk, Hvcn1, Napg, Tmem167b, Acaa1a, Usp5, Marchf3, Gdpd5, Slc16a13, Manea, Sesn3, Plrg1, Mbd3, Wdr18, Fubp3, Cnst, Srgap2, Atp7b, Papss1, Mcm2, Rbis, Dbnl, Cdca3,
Rmnd5a, Zfp493, Ccdc181, Slc10a3, Plaa, Cep95, Galns, Kazald1, Pex26, Ing3, Plod3, Cenpk, Creb3l2, Nfx1, Utp23, Clec12a, Rbm39, Ccdc150, Zbed4, Tfb1m, Pars2, Vars2, Rab3d, Ctdp1, Nt5dc3,
Ddit3, Ctsc, Lmf1, Mlxip, Fiz1, Garem1, Ergic3, Dtl, Ggcx, Ankra2, Snrpa, Runx2, Raver1, Fam76a, Btbd2, Fundc1, Aloxe3, Gm20458, Tax1bp1, Mtmr4, Snx1, Hspa14, Supt20, Tfip11, Uba52,
Ahcyl1, Focad, Polr2f, Tomm34, Zwint, Cdk19, Frs3, Nherf1, Rad9b, Pepd, Pgp, Ublcp1, H2ac6, Taf5, Mtmr14, Casp8ap2, Mdc1, Arl16, Ube4b, Ect2l, Sarm1, Hjurp, Dusp10, Nudt16, Tspan14,
Anapc10, Ern1, Sort1, Tlcd1, Dazap2, Sec61a1, Wrnip1, Scarb1, 6430550D23Rik, Ninl, Psenen, Icmt, Atg14, Arhgap12, Parp2, Slc29a3, Zcchc7, Tnfaip3, Bloc1s4, Spata2, Cdc42se2, Zmynd8, AA474408, Aup1, Adk,
Yipf1, Polk, Ncbp2as2, Wdr43, Hspa4, Fbrsl1, Micu1, Cct3, Bysl, Kif18b, Txlng, Trak2, Emc7, Eif2s1, Atosb, Otud5, Ywhaz, Phldb3, Ndc80, Smim11, Ccsap, Vav2, Pitrm1, Ttyh2, Mcm8,
Hsdl2, Utp15, Anapc2, Mthfr, Cnot4, Cbr4, Fgfr1op2, Fstl3, Pdp1, Tpr, Skap2, Trappc2l, Slc33a1, Eif2s2, Trappc1, Ccdc180, Pank3, Cdca2, Cdk20, Trappc4, Slc2a1, Hspa8, Cchcr1, Top1, Ndrg2,
Aktip, Orc4, Wbp1l, Wdfy2, Odad1, Taf1a, Acd, Rbm27, 1810024B03Rik, Grk5, Ilf3, Ndufaf7, Opa3, Smu1, Syf2, Nfrkb, Calu, Trappc8, Abt1, Gmfb, Zng1, Usp1, Spcs3, Rabif, Dnaaf5,
Exosc5, Parn, Emb, Nmnat1, Oard1, Qdpr, Elk4, Atp6v0e, Tbc1d14, Sgo2, Raly, Lnpep, Pcx, Brat1, Cfap57, Efcab14, Rps5, Adam17, Tbl2, Mdh2, Ncaph2, Tmem184c, Prdm10, Mpp7, Ubn1,
Babam1, Plxnd1, Pttg1ip, Tex14, Mapre2, Gm20715, Immt, Pate2, Cep55, Zfp180, LTO1, Ywhag, Npat, H2ac8, Rab43, Psd4, Miip, Metrnl, Brdt, Gspt1, 6430548M08Rik, Pmp22, Siae, Rnft1, Hnrnpul2,
Slc19a2, Ripk1, Cacybp, Uqcc5, Tmem43, Smap2, Ric8b, Ndufa7, Bcap31, Qtrt2, Med9, Mepce, Skic2, Chchd3, Tomm7, Atp5pb, Mgam, Cdk11b, Lrrc61, Fam151b, Rae1, Tcstv1a, Pkd1, Mon1a, Polr1h,
Tvp23b, Invs, Ap1g1, Cirsr, Slc35h1, Pdpk1, Cxcl10, Ptpn4, Ccdc196, Lrrc49, Nampt, Cox7c, Pcnt, Itprid2, Brd10, Dnajc16, Bet1l, Afg2a, Snapc1, Lig1, Strada, Emsy, Cct8, Zbtb26, Calr,
Nup54, 2310057M21Rik, Sesn1, Ctnnd1, Cdnf, Bcs1l, Map3k12, Anapc16, Pcmtd1, Zfc3h1, Prmt2, Csrp2, Prdx3, Edem2, Polrmt, Bnip3, Zfp639, Gm21972, Rnf31, Ndufaf4, Fbxo47, Prc1, Slc3a2, Evl, Apaf1,
Ighmbp2, Fkbp2, Tial1, Cntrob, Eml6, Fastkd3, Xpnpep1, Phactr4, Gfus, Fbxl3, Szrd1, Brca1, 4933406P04Rik, Bet1, Ccdc146, Zbtb7b, Gtf3c2, Haspin, Siglec5, Gm10717, Ksr1, Mxd1, Hnrnpa1, Rpa3, Actl6a,
Nudt6, Spg11, Rpl36, Cpne5, Ostc, Mtch1, Psmc3, Heatr5b, Katnb1, Pak1ip1, Sec14l1, Myh9, Rap2a, Pnn, Lman1, Gm10699, Zscan22, Rps16, Abhd17a, Diablo, Fis1, Mims2, Rfx3, Kctd7, Mims1,
Map2k1, Hoxa1, Stk4, Ireb2, Fbf1, Eif3e, Vipas39, Pex10, Paip2b, Zfp346, Cmtr2, Slc25a11, Aacs, Ubn2, Ap2a1, Fubp1, P2rx4, Ppp2r5e, Emilin1, Mgst1, Add3, Tsacc, Actb, Atic, Tmem135,
Prpf31, Fbxo38, Tmub2, Zyx, Odr4, Washc3, Ttc41, Emc6, Strap, Ndel1, Elp2, Terf2ip, Nudt7, Cd9, Iba57, Ercc6l2, Spata2l, Sfxn2, Mmd, Ttc16, H4c1, Ep400, Lamtor3, Mpz, Tfcp2,
1700056E22Rik, Cyp51, Tmem151a, Psmb3, Ticam1, Rplp1, Vapb, Tcf4, Akirin2, Hhex, Gna12, Gm28051, Dhx9, Cdk9, Cyp4f13, Bsdc1, Tbccd1, Gtf2h3, Ltn1, Atp6v1d, Nup155, Tmem35b, Mark2, Coa6, Ptpn23,
Zdhhc12, Tssc4, Exoc7, Hspa2, Kdm3a, Sacs, Med21, Wbp11, Ap5z1, Ap2m1, Acox1, Mfsd8, Rbfa, Hypk, Mrpl18, Aldh16a1, Kxd1, Ten1, Gfod2, Bcl10, Slx4ip, Txn2, Npc2, Rps3, Tmem86a,
Ppp1r15b, Caprin2, Atp7a, Eipr1, Dcaf4, Ngdn, Vcpip1, Cipc, Lyst, Gtf2f1, Mcoln1, Atf2, Cyb561d2, Kif15, Tmem127, Hgs, H2ac22, Mtrex, Csnk1g2, Nudt13, Rpl31, Isy1, Rangap1, Slc25a27, Cactin,
Flna, Pramel12, Lsm10, Tbc1d31, Tpd52l2, Cyb561d1, Wdr77, Wdr45b, Psma2, Pole3, Zscan12, Lrrc51, Gm10722, Uba3, Sdhb, Mapk1, Tarbp2, Clec3a, Zfp157, Eef1e1, Zfand2b, Glb1l, Scamp4, Il3ra, Gm2a,
G3bp2, Dcaf13, Specc1l, Ftsj1, Paqr3, Ntpcr, Ankrd24, Uqcrq, Ctsd, Mphosph8, Pgam1, Mrpl19, Rnf20, Epb41l5, Zcchc2, Ttc39d, Smox, Ndufa11, Ppp1r10, Catsperg1, Rabac1, Men1, Dohh, Serpinb6a, Tkt,
Tedc2, Polr3h, Msh5, Uckl1, Klf11, Stk16, Rpl18a, Carm1, Aplf, C1rl, Ndufb4, Cox19, Kctd2, Btrc, Slmap, Ubap2, Zbtb38, Nelfa, Gpr137c, 1810062G17Rik, Fam91a1, Chchd10, Pot1a, Kif18a, Clec16a,
Ift122, Mboat7, Trpc4ap, Pheta1, Rab5a, Bid, Rfx1, Akr1a1, Coq8a, Rab11fip5, Cdk7, Mutyh, Tax1bp3, Gadd45a, Tfr2, Etv5, Ddx23, Mrpl32, Pbrm1, Cdc50a, Mafk, G2e3, Slc25a19, Bckdha, Gpx4,
Pnrc1, Sec24c, Lsr, Taf8, Ikzf5, Drap1, Fgd5, Ropn1l, Kdm1b, Prr3, Cyb5r4, Hccs, Nsun2, Dpf2, Zfp607b, Hddc2, Atm, Limk1, Ctsa, Slc15a4, Pjvk, Nelfb, Rps21, Rassf7, Nkiras1,
Emc10, Uggt2, Selenos, Spsb1, Cebpz, Hivep1, Ifngr1, C1qtnf1, Srfbp1, E2f3, Lzic, Tcaim, Virma, Mrpl43, Def6, Rrbp1, Ccdc112, Oxsr1, Meis2, Prkcsh, Septin2, Klc4, Bace1, Trip10, 9430015G10Rik,
Ccs, Eprs1, Afg1l, Atf5, Lars1, Hat1, Krr1, Iqcc, 2310022A10Rik, Gpbp1l1, Plcb4, Nat10, Dhrs7b, Aldoa, Tbc1d2, Acp1, Mib1, Snx22, Ufsp1, Rpl26, Ddx55, Rps7, Sugct, Srebf2, Naga,
Dars2, Banf1, Lca5l, Asap3, Vmp1, Yif1b, Kcnj2, Dnai7, Sec23a, Tmtc3, Cox18, Otud4, Cfap20, Mybl2, Cers5, Prpf4, Rexo5, Ing4, Cherp, Ier3ip1, Cinp, Zfp512, Abhd11, Qsox1, Ciao1,
Rrp9, Gmppb, Ndufb6, Cyb5r1, Rnf44, Brf2, Nt5c3, Cbll1, Vps26a, Dhrs11, Smdt1, Zfyve21, Mvb12b, Cox8a, Hic2, Fbxl14, Zfp696, Golgb1, Gatd1, Calm3, Hps5, Nup50, Jkamp, Cep290, Rlim,
Myo9b, Ccdc167, Mrpl10, Togaram1, Prkx, Rnf5, L3hypdh, Zfr2, Rpl15, Psmc4, Nup214, Sf3b4, Polr1c, Adcy9, Ifnar1, Mcee, Avl9, Vps18, Ints7, Puf60, Alg1, Eri1, Ptges2, Micos10, Taf13,
Pi4ka, Nucleolin, Mycbp2, Glg1, Unk, Eri3, Scrn3, Sat1, Eri2, Cks2, Atg9a, Ptrh1, Ccnt1, Pigf, Muc13, Ccng2, Lipt1, Fbxo24, Top3a, Nr6a1, Sar1a, Heatr1, Pter, Cirbp, Med4,
Ero1b, Dcp1b, Dhx34, Wee1, Nup133, Gm10720, Lactb2, Rab3a, Cog8, Atp6v1a, Xpr1, Rab5b, Serac1, Afg3l2, Rrp1, Fzr1, Sf3a2, Camsap1, Zfp526, Dyrk1b, Ndufs6, Mgat1, Ssr4, Klf4, Pacrg,
Cyb5rl, Odf2, Zfp653, Tmem87b, Calm1, Pacc1, Med17, Ccdc87, Isca2, Morc2a, P3h1, Psma1, Tapbp, Hist1h2ap, Nudcd2, Ergic2, Rhoa, Nol8, Atg5, Ctnnbip1, Gigyf2, Sugp2, Eif2ak1, Ppp1r18, Fbxo46,
Lin7b, Itpr1, Slc38a9, Mphosph9, Ripk2, Ccdc18, Bclaf1, Agtpbp1, Eef1d, Dnaja3, Atg4d, Kifc5b, Rps11, Atp5mc1, Slc22a5, Hmmr, Castor1, Ctnnal1, Ndufa6, Tmem205, Ppp1r8, Ikbip, Cyth2, Mtmr6, Armc6,
Cpsf3, Pign, Usp20, Tmem161b, Slc39a10, Rita1, Ap5s1, Mis18a, Ip6k2, Vmac, Cd180, H2aj, Cotl1, Spata7, Akap8l, Fkbp15, Zxdc, Wdr19, Cenpp, Ganc, Zfp143, Apmap, Chchd4, Timcc, Map2k7,
Trmt61a, Rc3h1, Odf2l, Rnmt, Ssu72, Pik3c3, Thap12, Cox7a2, Lrif1, Tmem97, Smarcc1, Zfp457, Ptger4, Rpl9, Tspan17, Ric8a, Hnrnpf, Rpl22l1, Tfg, Nup93, Cox6a1, Ebna1bp2, Slc1a5, Tatdn1, Gnl1,
Cdk4, Pcyt1a, Eif2b1, Zc3h3, Garin5a, Csnk1g1, Irf3, Rras, Orc1, Fbxl9, Tnfrsf9, Smim7, Aph1a, Cited4, Rpl27, Aph1b, Huwe1, Os9, Nfya, Exosc9, Zfp865, Ythdf2, Fbxo48, Mettl15, Isca1,
Micall2, Ftl1, Ing2, Ndst1, Zfp7, Fem1c, Rnf4, Morn1, Nkiras2, Arhgap17, Fam187b, Ccp110, Slc35e1, Paxx, Cdk5rap2, C1d, Bag3, Zbtb8os, Uqcrfs1, Pdcd10, Cenpo, Dhx38, Kat6b, Hsp90ab1, Pbdc1,
Poli, Sbf1, Nop2, Naa35, Ube2d3, Slc2a4, Nphp4, Gpr19, Ppia, Ttc9c, Frmd4a, Tbc1d7, Atg7, Mtnd1, Pask, Dnajb9, Casp2, Gm5464, Agfg2, Mthfd1, Sdhc, Rtf2, Gm20517, Ing1, Rps15,
Tm2d2, Ncapg2, Ahsa1, Fdft1, Pias1, Rc3h2, Acbd3, Afmid, Dpm2, Inpp5k, Clasp1, Ttc5, Cln8, Elof1, Atxn2l, Eef1akmt1, Zbtb7a, Nedd9, Apip, Hyls1, Dhodh, Thap11, Cfap119, Eef2kmt, Sgta,
Msl2, Ralb, Nfkbib, Arnt, Arf3, Mtrf1l, Mrps9, Ccni, Rps23, Prpf19, Ift20, Polr2k, Stx17, Pskh1, Vgll4, Sh3yl1, Chd8, Styxl1, Sh3bp4, Xab2, Dtx3, Pole4, Khdrbs1, Ilrun, Mnd1,
Idh3g, Map1lc3a, Smg1, Kifap3, Son, Per1, Map4k1, Etfrf1, Gtpbp6, Gm10715, Gpd1l, Tmem143, Cbx8, Cul3, Sf1, Zfp712, Marchf2, Fbh1, Luc7l2, Upf1, BC024978, Myo10, Rps12, Lsm8, Mta2,
Mis18bp1, Mvb12a, Creb3, Dcaf12, Uqcc1, Mrpl21, Ankzf1, Mrpl17, Gm28047, Junb, Snrpc, Nemp1, Gin1, U2af1l4, Casd1, Snap23, Tfrc, Ppp4c, Skic8, Lrp4, Crocc, Canx, Psmd5, Tubgcp2, Angel1,
Hsbp1, Zfp708, Nip7, Armc9, Plec, Psen1, Ift57, Ptpn6, Ift172, Stx2, Arhgap19, Rnf167, Tap2, Smndc1, Sh3gl1, Suv39h2, Grb2, Nfe2l1, Edem3, Gng7, Ssc4d, Clcn6, Pram1, Rpf2, Rbm7,
Unc50, D3Ertd751e, Pcnx3, Tsen34, Hsp90b1, Emg1, Pigm, Cpne3, Litaf, Pard3, Pop7, Stub1, Chmp5, Rsbn1, Pdcd6, Tmem19, Hibch, Hif1an, Dmac2, Pank4, Slc19a1, Brme1, Dnajb11, Vcl, Bbs10,
Zfp574, Mrtfa, Tnfaip8, Osbpl2, Smg9, Ythdf3, Lrrc27, Pdia4, Kbtbd3, Klhl33, Ppp2ca, Amer1, Clic4, Armc7, Pcna, Cry2, Nectin2, Zfp438, Ankrd13d, Opn3, Lyrm1, Sae1, Nup107, Cdkn3, P4hb,
Actr2, Uqcc4, Pierce2, Sf3b6, Atp11b, Eif5b, Rabl3, Enkur, Thoc3, Dbi, Rrm2b, Acly, Nmbr, Trnt1, Epg5, Arsa, Nfxl1, Nr2e1, Chchd5, Nabp1, Clk4, Phf5a, Tapbpl, Alkbh4, Smc6,
Relch, Ccdc90b, Nop58, Ufsp2, Zfand2a, Lamc1, Aasdh, Deptor, Bbip1, Spop, Mettl4, Jmjd7, Rsf1, Rnf24, Dapk3, Lrmda, Dhx35, Alg14, Sirt2, Dctn2, Mkks, Zfp91, Cnnm2, Nfkbil1, Dcaf17,
Gstm1, Pbx2, Mettl13, Pisd, Eif1ad, Rad51, Tom1, Ttll13, Slc35f5, Etfdh, Zfp94, Phykpl, Fancc, Acaa2, Magohb, Thumpd3, Faf1, Slc22a21, Tepsin, Shq1, Tlcd2, Tmem209, Atp6v1f, Arid4b, Mplkip,
Cdkl2, Nadsyn1, Gxylt1, Aamdc, Larp7, Txndc9, Hexd, Gm28042, Lrrc46, Ube2t, Sec16a, Abca7, Stk38l, Aftph, Med6, Sds, Bcas2, Dennd4a, Thnsl1, Zscan20, Cryzl1, Tyw1, Slx9, Rars2, Atp10d,
Snx14, Inpp5f, Tmx2, Ubr7, Sbds, Eif3k, Myl6b, Kbtbd7, Atg2a, Tcp1, Dop1b, Coq8b, Bin3, Marf1, Gtf2h1, Sphk2, Ncapg, Rhbdd2, Pgap2, Ing5, Noc3l, Rabgap1, Carnmt1, Arrdc1, Hoxa7,
Tubgcp6, Gm11168, Esd, Tor1aip2, Znrd2, Cpt2, Crybg2, Slc2a13, Fam72a, Ulk1, Abi1, Txnip, Itsn1, Fgd2, Eif4g2, Atr, Gtf2e1, Blvrb, Slc35b4, Dido1, Mphosph10, Clasrp, Rsrc2, Rheb, Sipa1l1,
Mycbp, Cc2d1a, Zfp263, Dyrk1a, Dlgap5, Slc25a42, Desi2, Snapc3, Tmem60, Ier5, Prr14l, Ccdc102a, 1110004F10Rik, Copb2, Axin1, Ccdc159, Tpx2, Zswim9, Rab3gap2, Epha7, Acss2, Osbpl1a, Tsga10, Leprot, Fam227b,
Ints11, Cdc6, Dhx29, Xrcc6, Sucla2, Mfn1, Ercc2, Acer3, Gid8, Rmdn3, Ccdc14, Sh2d3c, Traf5, Sub1, Copg1, Clcn2, Adat3, Vrk1, Pno1, Hnrnph3, Sap30, Slc25a32, Espl1, Esrra, Spout1,
Gstk1, Wdr59, Stt3b, Pdap1, Stk40, Ccdc47, Rab18, Arrdc2, Senp2, Rbks, Klhl28, Gpatch2l, Tra2b, Thap7, Rfx2, Abhd18, Reep6, Foxj2, Mzf1, Psma3, Hsd17b7, Calm2, Tmem259, Gtse1, R3hdm1,
Cptp, Glrx, Sgk1, Zbtb24, Cycs, Dusp5, Eif4a1, Relb, Psmd2, Golga2, Coa5, Borcs8, Timm13, Nfia, Psma6, Srsf1, Rbm38, Dnai1, Ogfrl1, Pnpla2, Trim41, Zbtb48, Atp9b, Pbx1, Eml4,
Kmt5a, Dsg4, Ly86, Chsy1, Lrrc42, Ttll1, Dock4, Rad23b, Pip5k1c, Uqcrc1, Vps33a, Lrpap1, Usf1, Dynlt1, Large2, Mlh1, Skp2, Mtfmt, Fam221a, Troap, Arhgap30, Lrrfip1, Lmf2, Mex3c, Gatad2a,
Npm1, Selenok, Evi5l, Ddx41, Glrx3, Rapgef6, Tmem170b, Fyttd1, Chfr, Mrps18b, Yju2b, Mbd4, Adam9, Tmem256, Mcm10, Pusl1, Pfkfb4, Nr1d2, Dnajb4, Usp21, Lsm7, Slc4a7, Atp6v0a2, Snrnp70, Stard9,
Rnf34, Ttll5, Cltc, Ppp1r12b, Trip13, Tsc1, Cmtm6, Lrrc28, Mafa, Rbpj, Zfyve1, Mtpn, Nfu1, Lrrc14, Slc38a6, Sec23ip, Rpl3, Pdhx, Taf6l, Tor1aip1, Arf1, Sntb2, Ppm1b, Erp44, Sptlc2,
Slc41a1, Tspyl1, Ppp2r2a, Abcf2, Cdkn2b, Rps19, Spin2c, Abcf1, Mga, Fbxo31, Stom, Rad9a, Grpel1, Wdr4, Acad9, Wdr37, Cntrl, Otulin, Tbc1d23, Mrpl2, Rab14, Hdac6, Ubap2l, Stk11ip, Ltv1,
Vdac2, Abtb1, Aco2, Ndufb9, Efcab9, Klf13, Anapc15, Gtf2h5, Magoh, Mettl14, Bnip3l, Tigd5, Chst12, Usp45, Letm2, Prcc, Gnl3, Hectd3, Pard6b, Galr3, Echdc3, Myot, Dars1, Dmxl1, Wdr5b,
Srpk2, Thoc1, Stx5a, Csde1, Scyl1, Kcnt1, Tmem179b, Wbp2, Zcchc17, Sfi1, Ppif, Ccdc61, Homer3, Adam21, Tiprl, Recql4, Gde1, Homer1, Cdc42, Dvl2, Il4i1, Ddx24, Yipf2, Zbtb37, Mical1,
Retsat, Tcf3, Lrrc8a, Mcm7, Rilpl2, Rpl24, H2az1, Stkld1, Slc17a5, Itgb1bp1, Crlf2, Trp53bp1, Tpm3, Cnot1, Psme2, Eif2ak4, Ddb1, Capn3, Srp19, Erich1, Klhl36, Rfesd, Zbtb5, Pwwp2a, Styk1,
Slc16a10, Nolc1, Pwwp3a, Spi1, Neu1, Tnfaip8l1, Serinc5, Serinc1, Srsf3, Eif1, Bag1, Rsrp1, Slc31a1, Bclaf3, Echs1, Banp, Ccdc191, Osbpl9, Mcm6, Cgn, Aprt, Tubd1, Foxred1, Nelfcd, Zfp281,
Msrb1, Gpatch11, Tmem33, Ubl4a, Klhl22, Calcr, Nf2, Mnt, Zfp28, Klf10, Vps4b, Rfxank, Grwd1, Snai2, Mrps17, Cyp46a1, Uap1, Usp32, Ccnh, Cars1, Crkl, A730015C16Rik, Ccnt2, Zfp874b, Hnrnpk,
Tpmt, Samd8, Mrps33, Helb, Syngr4, Stat3, Agpat1, Tmcc1, Wdr44, Fbxw7, Glrx5, Kif14, Spryd7, Gins2, Mtfr1l, Akt2, Fam117a, Haus8, Dnaaf10, Lrrc40, Pmm2, Stk25, Cep85, Phb2, Ldb1,
Shcbp1l, Smarca4, Med7, Pnkd, Rpusd1, Abcb9, Mlx, Tipin, Gpbp1, Nop16, Bud23, Cox7a2l, Gtpbp4, Rbsn, Psmg4, Psma4, Acacb, Gins4, Sgo1, Bpnt2, Cbfa2t2, Gm28557, Usp8, Cdc5l, Htra2,
Tmem123, Cd2bp2, Thap2, Lmbrd2, Ywhab, Ccnd3, Zfp707, 4933424G06Rik, Stk11, Stau1, Egln3, Grk4, Eif2b2, Blmh, Tmem203, Cggbp1, Rrn3, Gtpbp2, Prrc2a, Nxt1, Slc25a25, Sys1, Snhg16, Aldh6a1, Dact3,
Znrf3, Jpt2, Setx, Kri1, Mast3, Dad1, Ptrh2, Dctn5, Srpra, Gm5447, Tbc1d15, Cwc15, Akt1s1, Phlpp1, Polr2a, Dimt1, Spty2d1, Rpl37, Snrnp200, Hycc1, Snrnp40, Cript, Nkapl, Cnot8, Arhgef10l,
Mbnl1, Gm10719, Man1b1, Brms1l, Arl6ip1, Atp6v1e1, Gk5, Arhgap26, Txnl4b, Rsu1, Prpsap2, Yars1, Trdmt1, Ppwd1, Morc3, Palb2, Tex10, Uxs1, Ccdc9, Smcr8, Cyp39a1, Zfp688, Zfyve27, Mfn2, Gm29394,
Bop1, Pld3, Tmc6, Ythdc1, Fbxo5, Phf12, Cask, Ppfia3, Rps28, Ddx49, Fmr1, Wsb1, Lig3, Wnk1, Abce1, Cwc25, Stn1, Cuta, Cdv3, Ypel5, Tmem220, Gcc1, Snd1, Mtrr, Prxl2b,
Zfp408, Chid1, Sin3b, Serinc4, Slc1a4, Mpv17l2, Zfp277, Cdc26, Arhgap1, Smpd1, Prkag1, Cnot12, Cct5, H2ac7, Eed, Hsf1, Acap3, Zfp65, Ankrd50, Parp6, Scyl2, Tnni2, Timmdc1, Nmb, Dnajc13,
Ahctf1, Cdadc1, Dnajc14, Psmb2, Tmem38a, Atf7, Fnbp4, Pum3, Zfp422, Mapk8ip3, Pknox1, Med16, Prkra, Tcta, Psmd8, Ciao2a, Slc39a6, Dusp7, Ddx42, Sart1, Acox3, Sp2, Rpl23, Rnf126, Lhfpl2,
Nr2c2, Samtor, Mpc2, Large1, Edrf1, Apeh, Aip, Lancl1, Ippk, Gen1, Nek8, Opa1, Stt3a, Telo2, Timm17a, Slu7, Trappc11, Eif5a, Gmps, Trmt1l, Mad2l1, Orc5, Trappc2b, B3galnt2, Psmd3,
Gar1, Glyr1, Zfp566, Tmem59, Chmp3, Creld1, Mypop, Chtop, Gemin8, Ppp2r1a, Ppp1cb, Rsl1d1, Larp1b, Nbr1, Ndufaf8, Plekhg2, Wasl, Prpf38a, Tollip, Ro60, Fbxo11, Pcf11, Wdr83, Rab3gap1, Luzp1,
Dgkq, Gdf9, Ddx10, Kntc1, Sack1d, Tfb2m, Aldh3a2, Tmem87a, Plk3, Timm29, Bcl2l13, Gtpbp10, Vegfa, Stambp, Snap29, Mknk1, Zc3h12a, Clta, Dedd2, Akr1b10, Polr2h, Mdn1, Prkar1b, Cep152, Sptlc1,
Mindy2, Plppr2, Shd, Noazfp, Ociad1, Ctnnbl1, Gm26920, Acy1, Tceanc2, Zgrf1, Orai1, Srl, Eaf2, Bcl2l12, Tnks, Yipf5, Cpap, Zbtb6, Il15, Tmem229b, Tbc1d17, Derl1, Rprd1b, Ube2f, E4f1,
Sclt1, Zdhhc18, Ubr4, Nlgn2, Brpf1, Tmx4, Fam98a, Per2, Ccndbp1, Slc25a30, Cnot10, Gm7008, L3mbtl2, Atf4, Ndufa10, Cdk5rap3, Fhod1, Srsf5, Surf6, Mien1, Znhit1, Nr1h2, Hivep3, Megf9, Sptbn4,
Ap1s1, Mea1, Erh, Lias, Rxylt1, Cope, Max, Srrm2, Timm21, Klhl21, Fhip1b, Fv1, Pgk1, Tmem219, Abcd3, Esco2, Gale, Cstf3, Ralgapb, Zbtb20, Rfc5, Mfge8, Zfp692, Ost4, Dnajc30,
Ralgapa2, Trappc12, Serhl, Naa25, Crk, Prkn, Slc35b1, Atpsckmt, Plag1, BC049762, Nopchap1, Selenon, Dhx8, Crebl2, Nfkbie, Inpp5a, Anapc4, Ubxn1, Ppm1m, Orc3, Tgm1, Sde2, Pak4, Mia3, Tomm6,
Tmem217, Ska1, Ss18l2, Zbtb3, Herc2, Urod, Parp11, Rbx1, Kcnab2, Sertad3, Usp38, Tmx3, Ranbp3, Spry4, Afap1, Zfpm1, Klhl11, Tesmin, Kat7, Ndor1, Ubap1, Greb1, Rps2, Ogg1, Psen2,
Lcmt1, Rad51c, Haus3, Slc39a9, Fuca1, Rpe, Impa2, Mcrs1, Lims1, Gpsm2, Ppp1r7, Chaf1b, Rfc2, Serinc3, Ahsa2, Exoc1, Zfp41, Bms1, Urm1, Naglu, Tmem230, Dhdds, Mtco2, Tmco6, Ino80e,
Srf, Napepld, Gadd45b, Mmgt1, Lrig2, Tfpt, Ssna1, Rpl18, Dhcr7, Sp4, Abcd1, Rwdd4a, Taf7, Zhx1, E2f8, Numa1, Cacul1, Zfp513, Ddx27, Calcoco1, Ist1, Gm5617, Acadsb, Rpp38, Cfap97,
Prkrip1, Tfdp2, Fam234a, Trmt5, Ubxn6, Ndufa8, Gid4, Slco1a5, Pex11g, Cramp1, Gins1, Gart, Gcat, Park7, Cyth1, Golga7, Angel2, Coro1b, Ntmt1, Uhrf1, Ddb2, Ap3m1, Denr, Rps6kb1, Mbip,
Hnrnph1, Mospd3, Mib2, Pard6a, Cep131, Rab6a, Ca5b, Mybphl, Pheta2, Mettl8, Scaf1, Czib, Serbp1, Mocs2, Nelfe, Vps29, Nphp3, Rabep1, Pxylp1, Tti1, Pja2, Ubtd1, Ciart, Pcsk4, Rab5c,
H2ac11, Ascc1, Dpp3, Cnfn, Ghitm, Sertad1, Mrpl37, Fus, Zfp524, Etfb, Oser1, Ghdc, Atp5pd, A1cf, Vgf, Saraf, Dis3, Erlin2, Higd2a, Polr1e, Rtn4, Mrps28, Polr1has, Stk32c, Cox5b-ps,
Farsa, Garnl3, Coro7, Thrap3, Batf2, Abhd4, Limk2, Cyhr1, Mrpl12, Itpkc, Mbd5, Uvssa, Pwp1, Fam219a, Hey2, Fcgr3, Alg6, Stradb, Card6, Ap4m1, Rab22a, Lypd6, Slc16a6, Mms19, Gdi2,
Psmd14, Gpr155, Trpm8, Rnft2, Wipf2, Psmd12, Adam18, Tmem177, Cenpw, Inpp5d, Mesd, Fam185a, Ormdl3, Nol6, Lin37, Mob3a, Tecpr2, Amn1, Nucb1, Phf23, Pdcl3, Gatd3a, Peli3, Ctbs, Pex16,
Lamp1, Rlf, Pdk1, Ralbp1, Acsl1, Rhpn2, Casc3, Lrig1, Srsf11, Ninj1, Tbcc, Cdkn2aip, Ucp2, Leng8, Shmt1, Wdr48, Rps15a, Ndufb5, Atp5f1d, Pdzd11, Ttf2, Trim32, H2ac4, Zfpl1, Psmb7,
Miga2, Epn1, Dennd4c, Foxn2, Ggps1, Rpl41, Nprl2, Morn5, Acadm, Nuf2, Lcp2, Sf3b2, Stx6, Pcyox1, Usp36, Eef1g, Cep57l1, Zfp142, Hibadh, Ticrr, Hmgcs1, Tmed5, Rab28, Csnk2b, Uba6,
Pef1, Cage1, Rrs1, Ppdpf, Uchl5, Polm, Hexim2, Gmeb1, Shoc2, Slc25a45, Nbeal2, Setd3, Ppm1j, Bbs4, Paox, Zbtb43, Mief1, Cflar, Eif5, Clpx, Stard3nl, Swi5, Hdac11, Trip4, Ccdc28a,
Rhobtb2, Ddx18, Sdccag8, Fzd7, Tcof1, Camta1, Urb1, Zfp655, Nudt12, Amz2, Zfp622, Mid1, Rpl34, Rer1, Gtf2e2, Bard1, Anks3, Cyld, Prodh, Ppan, Dpysl2, Pik3ca, Elmod3, Bud31, Mmut,
Tpp2, Irf2, Kctd9, Necap2, S100pbp, Lmbr1l, Nfatc2ip, Slc9a5, Txndc16, Hdhd2, Ap3d1, Desi1, Tcf19, Zfp446, Mettl27, Retreg3, Pih1d1, Recql5, St7, Esyt2, Wdr47, Gnb2, Ndufv3, Zrsr2, Lhpp,
Tssk6, Dbp, Eps15l1, Kif13b, Faf2, Tnip2, Ccdc24, Slc43a2, Bbs9, Pias4, Hirip3, Ankrd16, Rbm42, Hdlbp, Arrb2, Nars2, Cdca5, Rps6ka5, Smg6, Gpaa1, Ccdc86, Ect2, Lin52, Larp4, Pygb,
H2ac23, Cenpu, Umad1, Naa50, Adpgk, Pnpla8, Chd7, Peli1, Trnau1ap, Adgrl2, Anxa5, Emc3, Ccdc154, Spa17, Msh3, Aamp, Siah3, Pla2g6, Ppp2r5b, Atad2, Oaz2, Ubl7, Ankfy1, Pbld1, Dtwd1,
Usp2, Fzd4, Preb, Ercc6l, Rpl13a, Qsox2, Tle6, Cdan1, Ppp2r3d, Ddrgk1, Stab1, Prrc2c, Pcgf3, A330017A19Rik, Yipf3, Wipi1, Dctpp1, Hikeshi, Rab1b, Mak16, Eif4e, Phtf2, Sufu, Sft2d1, Nub1,
Slc25a39, Gtf2f2, Ptgr2, Map3k14, Ascc2, Cbarp, Lrwd1, Fancd2, Dnpep, Neurl2, Ifrd1, Spring1, Mphosph6, Skic3, Grhl1, Gabbr1, Haus6, Xrcc3, Ap1m1, Vkorc1l1, Hdac5, Hmox1, Bin2, Rad23a, Rpia,
Chtf18, Por, Scamp3, Trim21, Suco, Diaph1, Atox1, Ell, Tmem221, Kdm4d, Itga2b, Hnrnpm, Gm21738, Aspm, Iffo2, Cox5b, Uox, Arl13b, Dera, Chmp7, Tmem186, Sipa1, Gtf2i, Sdr16c5, Rab1a,
Vipr1, Ppp1r11, Tef, Ccnk, Haus7, Cfap36, Nanp, Zfp605, Uqcr11, Kifc2, Tasor2, Gpank1, Chchd7, Gss, Slc8b1, Snrpg, Ttc4, Cstf2t, Surf4, Akap8, Serpini1, Tomm40, Degs1, Rbbp4, Rpl27a,
Lrrc24, Sdhaf3, Gon7, Aph1c, Parp3, Zbtb22, Srd5a1, H2ac13, Rmi1, Tmem208, Klhdc3, Ap1ar, Dnajc4, Toe1, Zfp672, Lamtor1, Vta1, Habp4, B3gat3, Vmn1r4, Hace1, Dnajc5, Actr3, Dguok, Izumo4,
Josd2, Ano10, Srsf7, Nmt2, Oga, Phf19, Ccpg1, Spata31e2, Pou2f1, Uso1, Cenpl, Cap1, Mydgf, Cert1, Ncaph, Bnip2, Casp9, Calr3, Birc6, B4galt1, Atg16l1, Ubac2, Tbc1d22b, Tep1, Zmynd10,
Nfe2l2, Sec61a2, H2az2, Ogdh, Polr2d, Fkbp3, Poln, Smpd3, Slc25a3, Nop14, Nagk, Elac2, Atpaf2, Ube4a, Fosl2, Shprh, Flywch1, Kifc1, Hk1, Hdgfl2, Brf1, Rps25, Med26, Cdin1, Arsk,
Ints3, Vrk2, Cdc7, Twnk, Rps3a1, Mroh2a, Map3k3, Rad21, Med19, Cant1, Rassf1, Slx4, Zfp687, Rngtt, Myorg, Nsun3, Tyw2, Smarcd2, Gga2, Gm10718, Tnfaip1, Trmt6, Ncbp2, Gm29609, Ap1b1,
Vps28, Mok, Ddx54, Incenp, Tpst2, Stard4, Nup153, Wee2, Thada, Ppp1r35, Pgm2, Bckdhb, Rbm25, Ywhae, Pcnp, Dcaf1, Epm2aip1, Rpl22, Bacc1, Mknk2, Btg1, Rnf40, Dhx37, Dcaf6, Fance,
Pbld2, Tctn1, Cenpc1, Usp19, Avpi1, Jag2, Sf3b1, 2310009B15Rik, Tubg1, Asb1, Eya3, Fyco1, Znrf2, Pikfyve, Clp1, Smg7, Cse1l, Ssmem1, Npc1, Dock6, Ift25, Tars3, Tent5c, Spink10, Atf3,
Pomt1, Kars1, Lonp1, Grpel2, Hint3, Vps26c, Odad3, Rnaseh2a, Thop1, Borcs6, Celf6, Map3k11, Sh2d7, Alg11, Eif3h, Casp8, Mapkap1, Proser2, Pdha1, Arl3, Adh5, Trappc9, Clec4a2, Nhp2, Tln1,
Hdac4, Hinfp, Sppl2b, Cops8, Tmem126b, Pelp1, Ehbp1, Nadk, Ubr2, Tmem41b, Aasdhppt, Numbl, Idh1, Cdpf1, Ccna2, Pold1, Phb1, Cbx5, Stard5, Kpna3, Dcun1d3, Tlk2, Ptpn22, Gpr146, Atad3a,
Arhgap35, Tnpo3, Txndc11, H2bc4, Fdxr, Mrpl34, Med20, Eif4ebp2, Cdt1, 4933430I17Rik, Atf7ip, Zranb3, Swt1, Chd2, Rint1, Gpatch8, Acbd5, Slc30a6, Zcwpw1, Mvd, Slc38a10, Epo, Cops4, U2af1, Cenpf,
Twf1, Atp5mc2, Pold2, Psmb6, Smim20, Cplane2, Tmem63a, Med31, Zfp367, Actr1b, Tent2, Meiob, Cfap54, Srr, Usp22, Ift140, Wdcp, Snx9, Sap30bp, Eloa, Osbpl8
